# Clobazam

Organism: Homo sapiens
Source: DSigDB
Evidence: text mining of abstracts

Genes named with it (3):
- CYGB (cytoglobin): PMID 23318278, 22293514, 23018548, 24345815, 21237147, 22145708
- CYP2C8 (cytochrome P450 family 2 subfamily C member 8): PMID 23666564, 24742983, 23318278, 22293514, 22293514, 24345815
- CYREN (cell cycle regulator of NHEJ): PMID 23219029, 23610869, 22982002, 22705271, 24184770
